Organism: Homo sapiens
Source: Alliance of Genome Resources disease annotations
Evidence codes: IAGP association of genotype and phenotype

Associated genes (1):
- ALDH18A1 (aldehyde dehydrogenase 18 family member A1): implicated, IAGP PMID:26320891; IAGP PMID:24913064

Further genes annotated to more specific terms (1):
PYCR1

Disease: autosomal recessive cutis laxa type III
A cutis laxa characterized by a progeria-like appearance, ophthalmologic abnormalities, large and late-closing fontanel, joint hyperlaxity, athetoid movements, hyperreflexia, growth retardation, intellectual deficit, developmental delay, corneal clouding, and cataract.
Identifier: DOID:0070143
Synonyms: corneal clouding, cutis laxa, mental retardation; cutis laxa, corneal clouding, and mental retardation; cutis laxa-corneal clouding-intellectual disability syndrome; De Barsy Moens Diercks syndrome; De Barsy syndrome; progeroid syndrome of De Barsy
Parent terms: is a intellectual disability; is a syndrome; is a Autosomal Recessive Cutis Laxa; is a Corneal Opacity
Child terms with annotated genes: autosomal recessive cutis laxa type IIIA (1); autosomal recessive cutis laxa type IIIB (1)
